Organism: Homo sapiens
Source: Harmonizome dataset Reactome Pathways 2014
Set type: pathway

Genes (11):
- ALAD (aminolevulinate dehydratase)
- ALAS1 (5'-aminolevulinate synthase 1)
- ALAS2 (5'-aminolevulinate synthase 2)
- COX10 (cytochrome c oxidase assembly factor heme A:farnesyltransferase COX10)
- COX15 (cytochrome c oxidase assembly factor COX15)
- CPOX (coproporphyrinogen oxidase)
- FECH (ferrochelatase)
- HMBS (hydroxymethylbilane synthase)
- PPOX (protoporphyrinogen oxidase)
- UROD (uroporphyrinogen decarboxylase)
- UROS (uroporphyrinogen III synthase)

Gene set: Heme biosynthesis
The chemical reactions and pathways resulting in the formation of heme, any compound of iron complexed in a porphyrin (tetrapyrrole) ring, from less complex precursors. (Gene Ontology, GO_0006783)
Link: http://www.reactome.org/PathwayBrowser/#/R-HSA-189451
